PC(14:0/18:2(9Z,12Z))
Homo sapiens, Harmonizome dataset HMDB Metabolites of Enzymes

Link: http://www.hmdb.ca/metabolites/HMDB07874
Set type: metabolite
Association: protein-metabolite associations by manual literature curation
Measurement: association by literature curation

Genes (77):
ATP8A2 CLC ATP8B3 PLA2G2C LPCAT2 PLA2G4C PITPNA PLD3 ATP11C PLSCR1 ATP8B4 CHKA PLA2G2F ARFGAP1 PEMT PLD6 PLA2G4D PLD2 PLA2G2D ATP11B PLD4 MOGAT2 PLA2G10 CEPT1 CHPT1
ABCB4 PLA2G2A PLA2G1B PITPNM2 PITPNB APOA5 ATP10A ATP9A LPCAT1 PCTP SCGB1A1 PLA2G4B PLA2G5 SGMS2 PLA2G6 ATP8B1 PLA2G12B PLTP LYPLA2 PCYT1A LRAT ATP8B2 LCAT PLA2G4F PITPNM1
ATP10D PLCD3 PLSCR4 PNPLA6 PTDSS1 PLSCR5 PLB1 PLA2G4E PITPNM3 LYPLA1 ATP11A PLSCR2 PLSCR3 ATP8A1 PLA2G3 SGMS1 PLA2G12A PLD1 PLA2G4A PLA2G2E PLA2G15 PCYT1B BDH1 LPCAT3 PEBP4
ATP10B PEBP1
